Organism: Homo sapiens
Source: Harmonizome dataset HMDB Metabolites of Enzymes
Set type: metabolite
Association: protein-metabolite associations by manual literature curation
Measurement: association by literature curation

Genes (108):
AGK AKAP13 ARAF ARHGAP29 ARHGAP45 ARHGEF2 ARHGEF28 AWAT1 AWAT2 BRAF CDC42BPA CDC42BPB CDC42BPG CDIPT CDS1 CDS2 CEL CHPT1 CIT DAGLA DAGLB DEF8 DGAT1 DGAT2 DGAT2L6
DGKA DGKB DGKD DGKE DGKG DGKH DGKI DGKK DGKQ GAL3ST1 GMIP KSR1 KSR2 LIPC LIPE LIPF LIPG LPL MOGAT1 MOGAT2 MOGAT3 MYO9B PCYT1A PGS1 PITPNM1
PLCB1 PLCB2 PLCB3 PLCB4 PLCD1 PLCD3 PLCD4 PLCE1 PLCG1 PLCG2 PLCH1 PLCH2 PLCZ1 PLEKHM1 PLEKHM3 PLPP1 PLPP2 PLPP3 PNLIP PNLIPRP1 PNLIPRP2 PNLIPRP3 PNPLA2 PNPLA3 PNPLA4
PRKCA PRKCB PRKCD PRKCE PRKCG PRKCH PRKCI PRKCQ PRKCZ PRKD1 PRKD2 PRKD3 RAF1 RAPGEF2 RASGRP1 RASGRP2 RASGRP4 RASSF1 ROCK1 ROCK2 SGMS1 SGMS2 SLC27A1 STAC3 TNS2
TRPC3 TRPC6 TRPC7 UNC13A UNC13B UNC13C VAV2 VAV3

Gene set: DG(18:3n6/0:0/18:3n6)
Link: http://www.hmdb.ca/metabolites/HMDB56296
